# ERAD pathway

Organism: Drosophila melanogaster
Source: Gene Ontology annotations
Aspect: biological process
Evidence codes: IBA biological aspect of ancestor; IEA electronic annotation; IGI genetic interaction; ISS sequence or structural similarity

The protein catabolic pathway which targets endoplasmic reticulum (ER)-resident proteins for degradation by the cytoplasmic proteasome. It begins with recognition of the ER-resident protein, includes retrotranslocation (dislocation) of the protein from the ER to the cytosol, protein modifications necessary for correct substrate transfer (e.g. ubiquitination), transport of the protein to the proteasome, and ends with degradation of the protein by the cytoplasmic proteasome.

Genes annotated directly (7):
- Edem2 (ER degradation enhancer, mannosidase alpha-like 2): involved in, IGI with ninaE PMID:19805114
- CG6766 (uncharacterized protein): involved in, IEA; IBA
- Ubc7 (Ubiquitin conjugating enzyme 7): involved in, IBA; IEA
- Edem1 (ER degradation enhancer, mannosidase alpha-like 1): involved in, IGI with ninaE PMID:19805114
- Ube4B (Ubiquitination factor E4B): involved in, IEA; IBA
- Ube4A (Ubiquitination factor E4A): involved in, IEA; IBA
- sip3 (septin interacting protein 3): involved in, ISS; IBA; ISS PMID:19805114

Genes annotated directly: involved in, IBA (27):
- alpha-Man-Ia (alpha-Mannosidase class I a)
- alpha-Man-Ic (alpha-Mannosidase class I c)
- Calr (Calreticulin)
- casp (caspar)
- CG1317 (uncharacterized protein)
- CG15814 (uncharacterized protein)
- CG1924 (uncharacterized protein)
- CG32847 (uncharacterized protein)
- CG34308 (uncharacterized protein)
- CG7546 (uncharacterized protein)
- CG8042 (uncharacterized protein)
- CG8141 (uncharacterized protein)
- CG8476 (uncharacterized protein)
- CG8858 (uncharacterized protein)
- Cnx14D (Calnexin 14D)
- Cnx99A (Calnexin 99A)
- Gp93 (Glycoprotein 93)
- Hrd3 (HMG-coA reductase degradation 3)
- Hsc70-3 (Heat shock protein 70 cognate 3)
- Npl4 (Nuclear protein localization 4)
- Rpt4 (Regulatory particle triple-A ATPase 4)
- Rpt4R (Regulatory particle triple-A ATPase 4-related)
- sordd1 (suppression of retinal degeneration disease 1 upon overexpression 1)
- sordd2 (suppression of retinal degeneration disease 1 upon overexpression 2)
- Trc8 (TRC8 ring finger protein)
- Ufd1 (Ubiquitin fusion-degradation 1-like)
- Yod1 (Yod1 deubiquitinase)

Genes annotated directly: involved in, ISS; IBA (6):
CG5823, alpha-Man-Ib, Faf2, Der-2, CG2126, Der-1

Further genes annotated to more specific terms (3):
- CG12010 (uncharacterized protein)
- CG13887 (uncharacterized protein)
- TER94 (Transitional endoplasmic reticulum 94)

Identifier: GO:0036503
Synonyms: endoplasmic reticulum-associated degradation; protein degradation by ERAD
Parent terms: is a proteasomal protein catabolic process; is a response to endoplasmic reticulum stress; is a response to chemical
Child terms with annotated genes: retrograde protein transport, ER to cytosol (3); ubiquitin-dependent glycoprotein ERAD pathway (2)
